Phenotype: embryonic deutocerebrum
Species: Drosophila melanogaster
Database: FlyBase phenotype annotations (phenotypic class, or the anatomical structure affected)
Description: Deutocerebrum of the embryo. It is the middle one of the three supraesophageal neuromeres, posterior to the protocerebrum and anterior to the tritocerebrum. It is part of the antennal segment.
Identifier: FBbt:00001067
Synonyms: embryonic deuterocerebral neuromere; embryonic deuterocerebrum; embryonic deutocerebral neuromere; neuromere b2
Parent terms: is a embryonic supraesophageal neuromere; is a deutocerebrum; part of embryonic antennal segment; part of embryonic central brain

Genes whose perturbation gives this phenotype (6):
- vnd (ventral nervous system defective): vnd<6> PMID:17038518; vnd<6> (embryonic stage 11) PMID:17038517; vnd<6> (embryonic stage 12) PMID:17038517
- btd (buttonhead): btd<XG> PMID:9070327
- oc (ocelliless): oc<9> PMID:9070327
- Dr (Drop): Dr<Δ68> (embryonic stage 12) PMID:17038517
- D (Dichaete): D<r8> PMID:10753518
- ems (empty spiracles): ems<10D29> PMID:7576627; ems<2> PMID:20045685; ems<2> PMID:7576627; 1 more
